Organism: Homo sapiens
Source: DoRothEA, low-confidence levels D and E
Confidence scale: A (highest, curated) to E (lowest, predicted from motifs or co-expression)

Confidence D, negative mode of regulation (3):
ANG, ANGPTL4, HSD11B2

Confidence D, positive mode of regulation (32):
- MED1 (mediator complex subunit 1)
- SOD1 (superoxide dismutase 1)
- APOA1 (apolipoprotein A1)
- UCP3 (uncoupling protein 3)
- TXN (thioredoxin)
- CPT1B (carnitine palmitoyltransferase 1B)
- NOL3 (nucleolar protein 3)
- RELA (RELA proto-oncogene, NF-kB subunit)
- SEMA6B (semaphorin 6B)
- SCGB1D1 (secretoglobin family 1D member 1)
- MYC (MYC proto-oncogene, bHLH transcription factor)
- TIMP1 (TIMP metallopeptidase inhibitor 1)
- GADD45A (growth arrest and DNA damage inducible alpha)
- GADD45G (growth arrest and DNA damage inducible gamma)
- SCARB1 (scavenger receptor class B member 1)
- GADD45B (growth arrest and DNA damage inducible beta)
- SERPINE1 (serpin family E member 1)
- VEGFA (vascular endothelial growth factor A)
- FCER1A (Fc epsilon receptor Ia)
- CPT2 (carnitine palmitoyltransferase 2)
- PDK4 (pyruvate dehydrogenase kinase 4)
- UCP2 (uncoupling protein 2)
- MYB (MYB proto-oncogene, transcription factor)
- PDHA1 (pyruvate dehydrogenase E1 subunit alpha 1)
- HSD11B1 (hydroxysteroid 11-beta dehydrogenase 1)
- CAT (catalase)
- LIPA (lipase A, lysosomal acid type)
- SAT1 (spermidine/spermine N1-acetyltransferase 1)
- CYP4A11 (cytochrome P450 family 4 subfamily A member 11)
- CCND2 (cyclin D2)
- LPL (lipoprotein lipase)
- CCND1 (cyclin D1)

Transcription factor: PPARD (peroxisome proliferator activated receptor delta)
